Signature: Leukemia_Wang03_43genes
Species: Homo sapiens
Database: GeneSigDB
Description: Table 2. Down-Regulated Genes in NB4 cells
Tissue: Leukemia
Study organism: Human
Platform: Custom cDNA Array
Source paper: PMID 12890387, Table21

Genes (39):
- AQR (aquarius intron-binding spliceosomal factor)
- ARHGEF18 (Rho/Rac guanine nucleotide exchange factor 18)
- ASPRV1 (aspartic peptidase retroviral like 1)
- ATG7 (autophagy related 7)
- CCNB1 (cyclin B1)
- COG3 (component of oligomeric golgi complex 3)
- CYLD (CYLD lysine 63 deubiquitinase)
- DDHD2 (DDHD domain containing 2)
- EVL (Enah/Vasp-like)
- GSN (gelsolin)
- HIPK1 (homeodomain interacting protein kinase 1)
- HOMER3 (homer scaffold protein 3)
- IFITM1 (interferon induced transmembrane protein 1)
- IFT57 (intraflagellar transport 57)
- ITGB1 (integrin subunit beta 1)
- KIF3A (kinesin family member 3A)
- MARCHF8 (membrane associated ring-CH-type finger 8)
- MDM4 (MDM4 regulator of p53)
- MERTK (MER proto-oncogene, tyrosine kinase)
- OGT (O-linked N-acetylglucosamine (GlcNAc) transferase)
- PEX5 (peroxisomal biogenesis factor 5)
- PKIA (cAMP-dependent protein kinase inhibitor alpha)
- PRCP (prolylcarboxypeptidase)
- PRDM2 (PR/SET domain 2)
- PTP4A3 (protein tyrosine phosphatase 4A3)
- RBMX (RNA binding motif protein X-linked)
- RGS2 (regulator of G protein signaling 2)
- RPL13A (ribosomal protein L13a)
- RPL17 (ribosomal protein L17)
- RPS27A (ribosomal protein S27a)
- RTN1 (reticulon 1)
- SKP1 (S-phase kinase associated protein 1)
- SNX17 (sorting nexin 17)
- SORL1 (sortilin related receptor 1)
- STX2 (syntaxin 2)
- SV2B (synaptic vesicle glycoprotein 2B)
- TGFBR2 (transforming growth factor beta receptor 2)
- UBA7 (ubiquitin like modifier activating enzyme 7)
- ZKSCAN5 (zinc finger with KRAB and SCAN domains 5)
